Organism: Bos taurus
Source: Gene Ontology annotations
Aspect: biological process
Evidence codes: IBA biological aspect of ancestor; IEA electronic annotation; ISS sequence or structural similarity

Genes annotated directly (3):
- SLC30A7 (solute carrier family 30 member 7): involved in, ISS; IBA
- SLC30A6 (solute carrier family 30 member 6): involved in, ISS; IEA
- SLC30A5 (solute carrier family 30 member 5): involved in, IEA

GO term: zinc ion import into Golgi lumen
The directed import of zinc(2+) from the cytosol across the Golgi membrane into the Golgi lumen.
Identifier: GO:1904257
Synonyms: cytosol to Golgi apparatus zinc transport; zinc II ion import across Golgi membrane; zinc ion import across Golgi membrane; zinc ion import into Golgi apparatus; zinc(2+) import across Golgi membrane
Parent terms: is a zinc ion import into organelle; is a cytosol to Golgi apparatus transport
